Set: PMC7674017-mmc2.xlsx-KEA2-6 Hour Up
Species: Homo sapiens
Database: Enrichr library Rummagene signatures
Study: PMC7674017
Set type: gene sets mined from supplementary tables of open-access papers
Resource: https://rummagene.com/

Labelled up (32):
EEF2K, PRKD1, CDK2, CDK1, MAP2K1, BCKDK, PDPK1, MTOR, MAPK14, CSNK2A3, RPS6KB2, CSNK1A1, MAPK9, TPTEP2-CSNK1E, SGK3, CDK12, SGK1, GSK3B, MAPK8, MAPK10, RPS6KA3, CHEK2, MAPK1, C8orf44-SGK3, PRKCB,
PRKDC, CSNK1E, CSNK2A1, CSNK2A2, PRKACB, PDPK2P, AKT1
